peripheral nerve sheath neoplasm
Xenopus tropicalis, Alliance of Genome Resources disease annotations

A peripheral nervous system neoplasm that is located in the connective tissue surrounding nerves.

Identifier: DOID:3193
Synonyms: neoplasm of the nerve sheath; nerve sheath tumour
Parent terms: is a peripheral nervous system neoplasm; is a Nerve Sheath Neoplasms
Child terms with annotated genes: malignant peripheral nerve sheath tumor (2); neurofibroma (13)
Evidence codes: IEA electronic annotation

Associated genes (1):
- lats2 (large tumor suppressor kinase 2): implicated via orthology, IEA based on lats2 (Dre)

Further genes annotated to more specific terms (15):
- bglap (bone gamma-carboxyglutamate protein)
- coq6 (coenzyme Q6 monooxygenase)
- kdm4b (lysine (K)-specific demethylase 4B)
- kit (KIT proto-oncogene receptor tyrosine kinase)
- LOC116412036 (protein prune homolog 2-like)
- lztr1 (leucine zipper like post translational regulator 1)
- mxi1 (MAX interactor 1, dimerization protein)
- nf1 (neurofibromin 1)
- nf2 (NF2, moesin-ezrin-radixin like (MERLIN) tumor suppressor)
- nme2 (NME/NM23 nucleoside diphosphate kinase 2)
- prune1 (prune exopolyphosphatase 1)
- smarcb1 (SWI/SNF related BAF chromatin remodeling complex subunit B1)
- tp53 (tumor protein p53)
- vegfa (vascular endothelial growth factor A)
- vegfb (vascular endothelial growth factor B)
